Organism: Homo sapiens
Source: Enrichr library Rare Diseases GeneRIF ARCHS4 Predictions
Set type: genes associated with a disease
Resource: https://www.ncbi.nlm.nih.gov/gene/about-generif

Genes (200):
ABL1, ACTN1, ADAMTS2, ADAMTSL1, ADGRA2, AFAP1, ARHGAP31, ARHGEF17, ARHGEF2, ATP2B4, BCL9L, BGN, BMP1, C1R, CALD1, CAVIN1, CCDC80, CCN2, CD151, CD248, CDC42BPB, CDH11, CHPF2, CIC, CKAP4,
CLIC4, CLMP, CNOT12, COL12A1, COL16A1, COL1A1, COL1A2, COL3A1, COL4A2, COL5A1, COL5A2, COL6A1, COL6A2, COL6A3, COPZ2, CREB3L1, CRIM1, CYTH3, DDR2, EFEMP2, EHBP1L1, EHD2, ELN, EMILIN1, EML3,
ENG, EVC, EXT1, FBLN2, FBLN5, FBN1, FBRS, FKBP10, FLNA, FN1, FOSL2, FRMD6, FSTL1, FURIN, GAA, GAS6, GNAI2, GPC1, H6PD, HDAC7, HDLBP, HEG1, HSPG2, HTRA1, IGFBP4,
IGFBP7, INF2, INPPL1, ISLR, ITGA11, ITGB1, ITGB5, ITGBL1, JCAD, KANK2, KIRREL1, LAMA4, LAMB1, LAMB2, LAMC1, LAMP1, LASP1, LMF2, LMNA, LOX, LOXL1, LOXL2, LRP1, LRP10, LTBP1,
LTBP2, MAFK, MAP3K6, MAPKAPK2, MARVELD1, MEGF6, METRNL, MGAT1, MICAL2, MINK1, MMP14, MMP2, MRC2, MRGPRF, MVP, MXRA8, MYH9, MYL9, MYO1C, MYO9B, MYOF, NCOR2, NDST1, NEK7, NIBAN2,
NID1, NID2, NOTCH2, NTN4, NUCB1, PARVA, PCOLCE, PDCD1LG2, PDGFRB, PDLIM7, PICALM, PIEZO1, PIP5K1C, PLEKHM2, PLOD1, PLXNB2, PLXND1, PNPLA6, PODN, POFUT2, PPARD, PPP1R12C, PRRX1, PTK7, PXDC1,
PXDN, RAB11FIP5, RCN3, RECK, RPS6KA2, RRAS, RRBP1, SBNO2, SCARF2, SDF4, SEC61A1, SELENON, SERPINH1, SH3PXD2A, SHC1, SKI, SLC12A4, SLC38A10, SLC39A13, SLIT3, SNX33, SNX9, SORBS3, SPARC, SSC5D,
SYDE1, TAGLN, TAOK2, TBC1D2B, TFE3, TGFBI, TGFBR2, THBS1, THBS2, TIMP2, TLN1, TMEM259, TMEM63B, TNS2, TNS3, TPM4, TRAM2, TSPAN4, VASN, WDR1, ZBTB47, ZC3H7B, ZNF469, ZSWIM8, ZYX

Gene list: Weill-Marchesani syndrome
